cellular response to L-leucine
Mus musculus, Gene Ontology annotations

Any process that results in a change in state or activity of a cell (in terms of movement, secretion, enzyme production, gene expression, etc.) as a result of a L-leucine stimulus.

Identifier: GO:0071233
Parent terms: is a response to L-leucine; is a cellular response to amino acid stimulus; is a cellular response to nitrogen compound; is a cellular response to oxygen-containing compound
Aspect: biological process
Evidence codes: IBA biological aspect of ancestor; IEA electronic annotation; ISO sequence orthology; ISS sequence or structural similarity

Genes annotated directly (9):
- Hnf1a (HNF1 homeobox A): involved in, ISO; IEA
- Lars1 (leucyl-tRNA synthetase 1): involved in, IEA; ISO
- Mtor (mechanistic target of rapamycin kinase): involved in, IEA; ISO
- Rptor (regulatory associated protein of MTOR, complex 1): involved in, ISO
- Rragd (Ras-related GTP binding D): involved in, ISO
- Sesn1 (sestrin 1): involved in, IBA
- Sesn2 (sestrin 2): acts upstream of or within, ISO | involved in, IBA; IEA; ISO
- Sesn3 (sestrin 3): involved in, IBA
- Stambpl1 (STAM binding protein like 1): involved in, IEA; ISO

Genes annotated directly: involved in, ISS; IEA; ISO (4):
Ep300, Klhl22, Ubr1, Ubr2
